GO term: L-ornithine transmembrane transporter activity
Species: Macaca mulatta
Database: Gene Ontology annotations
Description: Enables the transfer of L-ornithine from one side of a membrane to the other. L-ornithine is 2,5-diaminopentanoic acid.
Identifier: GO:0000064
Parent terms: is a L-amino acid transmembrane transporter activity
Aspect: molecular function
Evidence codes: IBA biological aspect of ancestor; IEA electronic annotation

Genes annotated directly (5):
- SLC25A15 (solute carrier family 25 member 15): enables, IEA
- SLC25A2 (solute carrier family 25 member 2): enables, IBA; IEA
- SLC7A1 (solute carrier family 7 member 1): enables, IBA; IEA
- SLC7A2 (solute carrier family 7 member 2): enables, IBA
- SLC7A3 (solute carrier family 7 member 3): enables, IEA
